microRNA set: positive regulation of T cell proliferation (GO:0042102)
Species: Homo sapiens
Database: miEAA, GO Annotations indirect mature

microRNAs (757):
hsa-miR-3913-5p, hsa-miR-5680, hsa-miR-6792-3p, hsa-miR-520d-3p, hsa-miR-365a-3p, hsa-miR-6884-5p, hsa-miR-204-5p, hsa-miR-8070, hsa-miR-4270, hsa-miR-4783-5p, hsa-miR-2467-5p, hsa-miR-3155b, hsa-miR-6828-5p, hsa-miR-5589-5p, hsa-miR-3941, hsa-miR-924, hsa-miR-148b-3p, hsa-miR-568, hsa-miR-892a, hsa-miR-3122, hsa-miR-10b-3p, hsa-miR-940, hsa-miR-4778-5p, hsa-miR-548ap-5p, hsa-miR-601,
hsa-miR-875-3p, hsa-miR-548az-3p, hsa-miR-218-5p, hsa-miR-362-3p, hsa-miR-6769b-5p, hsa-miR-2117, hsa-let-7f-5p, hsa-miR-211-5p, hsa-miR-6133, hsa-miR-210-3p, hsa-miR-146a-5p, hsa-miR-6838-5p, hsa-miR-4779, hsa-miR-6895-3p, hsa-miR-103a-3p, hsa-miR-30b-3p, hsa-miR-7153-3p, hsa-miR-6766-5p, hsa-miR-3919, hsa-miR-5681a, hsa-miR-17-5p, hsa-miR-345-5p, hsa-miR-4287, hsa-miR-7703, hsa-miR-764,
hsa-miR-146a-3p, hsa-miR-548w, hsa-miR-548ae-5p, hsa-miR-4441, hsa-miR-208a-3p, hsa-miR-6840-3p, hsa-miR-6738-3p, hsa-miR-6129, hsa-miR-6785-5p, hsa-miR-708-5p, hsa-miR-519d-5p, hsa-miR-191-5p, hsa-miR-3689a-3p, hsa-miR-32-5p, hsa-miR-3667-5p, hsa-miR-4700-3p, hsa-miR-372-3p, hsa-miR-4473, hsa-miR-6839-5p, hsa-miR-623, hsa-miR-4503, hsa-miR-548o-5p, hsa-miR-3182, hsa-miR-548au-5p, hsa-miR-654-5p,
hsa-miR-1224-3p, hsa-miR-4793-3p, hsa-miR-4714-3p, hsa-miR-3185, hsa-miR-548ad-5p, hsa-miR-3688-3p, hsa-miR-4447, hsa-miR-8485, hsa-miR-4661-5p, hsa-miR-130a-3p, hsa-miR-338-5p, hsa-miR-3613-3p, hsa-miR-138-5p, hsa-miR-4786-3p, hsa-miR-3691-3p, hsa-miR-199a-5p, hsa-miR-363-3p, hsa-miR-4752, hsa-miR-1304-3p, hsa-miR-548f-3p, hsa-miR-23c, hsa-miR-4733-5p, hsa-miR-7106-3p, hsa-miR-670-3p, hsa-miR-6086,
hsa-miR-4694-3p, hsa-miR-96-3p, hsa-miR-4468, hsa-miR-185-3p, hsa-miR-570-3p, hsa-miR-384, hsa-miR-2355-3p, hsa-miR-302a-3p, hsa-miR-4675, hsa-miR-3910, hsa-miR-1277-5p, hsa-miR-450a-1-3p, hsa-miR-6807-5p, hsa-miR-6510-3p, hsa-miR-1912-3p, hsa-miR-3920, hsa-miR-6873-3p, hsa-miR-6512-3p, hsa-miR-6820-3p, hsa-miR-6837-5p, hsa-miR-5692a, hsa-miR-4720-3p, hsa-miR-223-3p, hsa-miR-34b-3p, hsa-miR-548b-3p,
hsa-miR-942-5p, hsa-miR-302e, hsa-miR-542-3p, hsa-miR-451b, hsa-miR-4685-5p, hsa-miR-6790-3p, hsa-miR-28-5p, hsa-miR-551b-5p, hsa-miR-16-5p, hsa-miR-6804-5p, hsa-miR-1281, hsa-miR-548ab, hsa-miR-4499, hsa-miR-6795-5p, hsa-miR-22-5p, hsa-miR-3975, hsa-miR-377-5p, hsa-miR-449b-3p, hsa-miR-590-3p, hsa-miR-5010-3p, hsa-miR-451a, hsa-miR-1295b-5p, hsa-miR-548bb-5p, hsa-miR-371b-5p, hsa-miR-1228-3p,
hsa-miR-3613-5p, hsa-miR-541-3p, hsa-miR-640, hsa-miR-520g-3p, hsa-miR-1227-3p, hsa-miR-135a-5p, hsa-miR-3135a, hsa-miR-548j-5p, hsa-miR-5702, hsa-miR-6074, hsa-miR-4513, hsa-miR-556-5p, hsa-miR-17-3p, hsa-miR-22-3p, hsa-miR-3916, hsa-miR-3929, hsa-miR-142-3p, hsa-miR-4723-5p, hsa-miR-25-3p, hsa-miR-499a-5p, hsa-miR-497-5p, hsa-miR-6134, hsa-miR-4790-3p, hsa-miR-3121-3p, hsa-miR-8055,
hsa-miR-214-3p, hsa-miR-6849-3p, hsa-miR-7-5p, hsa-miR-6764-5p, hsa-miR-506-3p, hsa-miR-9500, hsa-miR-4748, hsa-miR-6079, hsa-miR-5682, hsa-miR-3065-3p, hsa-miR-301a-3p, hsa-miR-4768-3p, hsa-miR-106b-5p, hsa-miR-26b-3p, hsa-miR-1238-3p, hsa-miR-665, hsa-miR-1249-5p, hsa-miR-20b-5p, hsa-miR-3665, hsa-miR-373-5p, hsa-miR-3188, hsa-miR-6803-5p, hsa-miR-6130, hsa-miR-6888-5p, hsa-miR-182-3p,
hsa-miR-548b-5p, hsa-miR-4659b-3p, hsa-miR-5694, hsa-miR-4478, hsa-miR-15b-5p, hsa-miR-188-5p, hsa-miR-24-3p, hsa-miR-548ah-3p, hsa-miR-486-3p, hsa-miR-2467-3p, hsa-miR-320a-3p, hsa-miR-5011-5p, hsa-miR-4777-3p, hsa-miR-888-3p, hsa-miR-3924, hsa-miR-7111-3p, hsa-miR-548d-5p, hsa-miR-429, hsa-miR-181d-5p, hsa-miR-4489, hsa-miR-7110-3p, hsa-miR-6739-3p, hsa-miR-758-3p, hsa-miR-6866-3p, hsa-miR-4653-5p,
hsa-miR-545-3p, hsa-miR-302c-3p, hsa-miR-4797-5p, hsa-miR-6854-5p, hsa-miR-6729-3p, hsa-miR-4252, hsa-miR-4433a-5p, hsa-miR-597-3p, hsa-miR-548ae-3p, hsa-miR-200a-3p, hsa-miR-548x-3p, hsa-miR-495-3p, hsa-miR-671-5p, hsa-miR-302b-5p, hsa-miR-4529-5p, hsa-miR-603, hsa-miR-130b-3p, hsa-miR-4726-3p, hsa-miR-5586-3p, hsa-miR-6833-3p, hsa-miR-1273h-5p, hsa-miR-7107-3p, hsa-miR-6829-5p, hsa-miR-6893-5p, hsa-miR-6769b-3p,
hsa-miR-6853-5p, hsa-miR-3678-3p, hsa-miR-873-3p, hsa-miR-195-5p, hsa-miR-4436a, hsa-miR-6749-3p, hsa-miR-125b-5p, hsa-miR-4284, hsa-miR-126-5p, hsa-miR-3714, hsa-miR-548am-5p, hsa-miR-3164, hsa-miR-9-5p, hsa-miR-7-1-3p, hsa-miR-4510, hsa-miR-548aq-3p, hsa-miR-148a-3p, hsa-miR-4438, hsa-miR-6758-3p, hsa-miR-5000-3p, hsa-miR-6779-3p, hsa-miR-4659a-3p, hsa-miR-6823-3p, hsa-miR-4430, hsa-miR-3664-3p,
hsa-miR-152-3p, hsa-miR-19b-3p, hsa-miR-4309, hsa-miR-520f-3p, hsa-miR-223-5p, hsa-miR-1910-3p, hsa-miR-548a-5p, hsa-miR-6797-5p, hsa-miR-3977, hsa-miR-1468-3p, hsa-miR-4683, hsa-miR-548as-3p, hsa-miR-6499-3p, hsa-miR-3662, hsa-miR-6780a-3p, hsa-miR-4656, hsa-miR-520a-3p, hsa-miR-4753-3p, hsa-miR-23a-3p, hsa-miR-200b-3p, hsa-miR-5685, hsa-miR-3614-3p, hsa-miR-4445-5p, hsa-miR-548j-3p, hsa-miR-3177-5p,
hsa-miR-23b-3p, hsa-miR-6871-3p, hsa-miR-92b-3p, hsa-miR-20b-3p, hsa-miR-6754-5p, hsa-miR-4731-5p, hsa-miR-375-3p, hsa-miR-34a-5p, hsa-miR-6827-3p, hsa-miR-373-3p, hsa-miR-6881-3p, hsa-miR-6506-5p, hsa-miR-6756-5p, hsa-miR-3622b-3p, hsa-miR-498-5p, hsa-let-7g-3p, hsa-miR-548aj-3p, hsa-miR-140-3p, hsa-miR-184, hsa-miR-186-5p, hsa-miR-1252-3p, hsa-miR-520b-3p, hsa-miR-6765-5p, hsa-miR-4668-5p, hsa-miR-5706,
hsa-miR-513a-5p, hsa-miR-6501-3p, hsa-miR-380-5p, hsa-miR-548f-5p, hsa-miR-496, hsa-miR-6769a-5p, hsa-miR-7109-5p, hsa-miR-4476, hsa-miR-6870-5p, hsa-miR-511-3p, hsa-miR-4524b-3p, hsa-miR-888-5p, hsa-miR-6500-3p, hsa-miR-122b-5p, hsa-miR-4670-3p, hsa-miR-4689, hsa-miR-5692b, hsa-miR-508-5p, hsa-miR-505-3p, hsa-miR-6720-5p, hsa-miR-34b-5p, hsa-miR-3127-5p, hsa-miR-769-5p, hsa-miR-4804-3p, hsa-miR-7975,
hsa-miR-4781-3p, hsa-miR-128-3p, hsa-miR-3691-5p, hsa-miR-4780, hsa-miR-376b-5p, hsa-miR-192-5p, hsa-miR-3135b, hsa-miR-4691-5p, hsa-miR-342-3p, hsa-miR-190a-3p, hsa-miR-3148, hsa-miR-6883-5p, hsa-miR-3978, hsa-miR-520h, hsa-miR-126-3p, hsa-miR-520e-3p, hsa-miR-6089, hsa-miR-1182, hsa-miR-548a-3p, hsa-miR-744-3p, hsa-miR-4283, hsa-miR-4472, hsa-miR-302d-3p, hsa-miR-6507-3p, hsa-miR-6780b-3p,
hsa-miR-340-3p, hsa-miR-4308, hsa-miR-4685-3p, hsa-miR-133a-3p, hsa-miR-124-3p, hsa-miR-6867-5p, hsa-miR-7113-5p, hsa-miR-559, hsa-miR-4295, hsa-miR-30c-2-3p, hsa-miR-7106-5p, hsa-miR-328-5p, hsa-miR-3152-3p, hsa-miR-340-5p, hsa-miR-301b-3p, hsa-miR-190b-5p, hsa-miR-3156-5p, hsa-miR-548e-3p, hsa-miR-4722-3p, hsa-miR-29b-3p, hsa-miR-4795-3p, hsa-miR-3667-3p, hsa-miR-4768-5p, hsa-miR-4782-5p, hsa-miR-4789-5p,
hsa-miR-762, hsa-miR-4330, hsa-miR-181c-5p, hsa-miR-6845-3p, hsa-miR-5693, hsa-miR-103a-2-5p, hsa-miR-216b-3p, hsa-miR-648, hsa-miR-1203, hsa-miR-3692-3p, hsa-miR-1299, hsa-miR-324-5p, hsa-miR-4789-3p, hsa-miR-652-3p, hsa-miR-6077, hsa-miR-150-3p, hsa-miR-145-5p, hsa-miR-122-5p, hsa-miR-186-3p, hsa-miR-6128, hsa-let-7a-5p, hsa-miR-367-3p, hsa-miR-6780a-5p, hsa-miR-6502-3p, hsa-miR-505-5p,
hsa-miR-615-3p, hsa-miR-548c-5p, hsa-miR-657, hsa-miR-574-5p, hsa-miR-3074-5p, hsa-miR-26a-5p, hsa-miR-4524a-3p, hsa-miR-6504-3p, hsa-miR-548y, hsa-miR-6788-5p, hsa-miR-7110-5p, hsa-miR-215-5p, hsa-miR-4703-5p, hsa-miR-767-5p, hsa-miR-548ak, hsa-miR-4496, hsa-miR-2114-3p, hsa-miR-637, hsa-miR-548d-3p, hsa-miR-4677-5p, hsa-miR-371a-5p, hsa-miR-326, hsa-miR-4272, hsa-miR-1587, hsa-miR-4756-3p,
hsa-miR-1273h-3p, hsa-miR-4525, hsa-miR-5186, hsa-miR-199b-5p, hsa-miR-3120-3p, hsa-miR-6836-3p, hsa-miR-5688, hsa-miR-548h-5p, hsa-miR-651-3p, hsa-miR-4727-5p, hsa-miR-4522, hsa-miR-452-3p, hsa-miR-155-5p, hsa-miR-1301-3p, hsa-miR-3664-5p, hsa-miR-455-3p, hsa-miR-4735-5p, hsa-let-7c-5p, hsa-miR-8056, hsa-miR-4775, hsa-miR-6894-3p, hsa-miR-548av-5p, hsa-miR-6752-5p, hsa-miR-378a-5p, hsa-miR-372-5p,
hsa-miR-3685, hsa-miR-4804-5p, hsa-miR-6778-3p, hsa-miR-6821-3p, hsa-miR-328-3p, hsa-miR-6835-5p, hsa-miR-4273, hsa-miR-125a-3p, hsa-miR-4665-5p, hsa-miR-8054, hsa-miR-6887-5p, hsa-miR-5582-3p, hsa-miR-485-5p, hsa-miR-4717-3p, hsa-miR-650, hsa-miR-500a-3p, hsa-miR-6779-5p, hsa-miR-506-5p, hsa-miR-6090, hsa-miR-616-5p, hsa-miR-3675-3p, hsa-miR-5001-3p, hsa-miR-6825-5p, hsa-miR-26b-5p, hsa-miR-548v,
hsa-miR-6751-5p, hsa-miR-29a-3p, hsa-miR-4691-3p, hsa-miR-6858-5p, hsa-miR-221-3p, hsa-miR-5047, hsa-miR-516b-5p, hsa-miR-1247-3p, hsa-miR-3646, hsa-miR-500b-3p, hsa-miR-4649-3p, hsa-miR-5001-5p, hsa-miR-377-3p, hsa-miR-4696, hsa-miR-6876-5p, hsa-miR-146b-5p, hsa-miR-130b-5p, hsa-miR-6070, hsa-miR-519d-3p, hsa-miR-4257, hsa-miR-4328, hsa-miR-130a-5p, hsa-miR-6855-3p, hsa-miR-302b-3p, hsa-miR-512-3p,
hsa-miR-6073, hsa-miR-4698, hsa-miR-216a-5p, hsa-miR-5698, hsa-miR-7151-3p, hsa-miR-3666, hsa-miR-4650-3p, hsa-miR-4492, hsa-miR-3118, hsa-miR-93-5p, hsa-miR-196a-5p, hsa-miR-7159-5p, hsa-miR-6844, hsa-miR-3677-5p, hsa-miR-6777-3p, hsa-miR-6753-3p, hsa-miR-3668, hsa-miR-548x-5p, hsa-miR-4729, hsa-miR-1827, hsa-miR-885-3p, hsa-miR-627-5p, hsa-miR-548aj-5p, hsa-miR-4501, hsa-miR-6817-3p,
hsa-miR-211-3p, hsa-miR-4766-3p, hsa-miR-548ay-5p, hsa-miR-5692c, hsa-miR-181a-5p, hsa-miR-136-5p, hsa-miR-4433a-3p, hsa-miR-3674, hsa-miR-937-5p, hsa-miR-2116-5p, hsa-miR-6511a-5p, hsa-miR-3194-5p, hsa-miR-3155a, hsa-miR-7856-5p, hsa-miR-4537, hsa-miR-6747-3p, hsa-miR-6818-5p, hsa-miR-6501-5p, hsa-miR-7111-5p, hsa-miR-337-5p, hsa-miR-3145-5p, hsa-miR-1260b, hsa-miR-1237-3p, hsa-miR-7977, hsa-miR-6127,
hsa-miR-548aq-5p, hsa-miR-92a-3p, hsa-miR-625-5p, hsa-miR-3197, hsa-miR-454-3p, hsa-miR-6511a-3p, hsa-miR-548aw, hsa-miR-4784, hsa-miR-4741, hsa-miR-335-3p, hsa-miR-877-3p, hsa-miR-3921, hsa-miR-301b-5p, hsa-miR-29a-5p, hsa-miR-3183, hsa-miR-593-3p, hsa-miR-6787-3p, hsa-miR-194-5p, hsa-miR-520c-3p, hsa-miR-34a-3p, hsa-miR-6832-5p, hsa-miR-526b-3p, hsa-miR-548p, hsa-miR-92a-2-5p, hsa-miR-383-3p,
hsa-miR-187-3p, hsa-miR-10a-5p, hsa-miR-6808-5p, hsa-miR-152-5p, hsa-miR-147a, hsa-miR-548ar-5p, hsa-miR-6869-5p, hsa-miR-4726-5p, hsa-miR-8071, hsa-miR-376c-5p, hsa-miR-6875-3p, hsa-miR-7852-3p, hsa-miR-6511b-3p, hsa-miR-608, hsa-miR-548g-5p, hsa-miR-503-3p, hsa-miR-15a-3p, hsa-miR-7156-5p, hsa-miR-302d-5p, hsa-miR-30c-1-3p, hsa-miR-548ar-3p, hsa-miR-138-1-3p, hsa-miR-4742-3p, hsa-miR-4781-5p, hsa-miR-636,
hsa-miR-3158-5p, hsa-miR-4464, hsa-miR-7114-5p, hsa-miR-208b-3p, hsa-miR-656-3p, hsa-miR-619-5p, hsa-miR-6508-3p, hsa-miR-219b-3p, hsa-miR-3670, hsa-miR-134-5p, hsa-miR-1205, hsa-miR-3689b-3p, hsa-miR-106a-5p, hsa-miR-3120-5p, hsa-miR-4723-3p, hsa-miR-4651, hsa-miR-1915-3p, hsa-miR-4267, hsa-miR-3689c, hsa-miR-363-5p, hsa-miR-329-3p, hsa-miR-190a-5p, hsa-miR-6832-3p, hsa-miR-1273c, hsa-miR-3137,
hsa-miR-5089-5p, hsa-miR-4690-3p, hsa-miR-4636, hsa-miR-149-3p, hsa-miR-766-3p, hsa-miR-424-5p, hsa-miR-5010-5p, hsa-miR-5571-3p, hsa-miR-3925-5p, hsa-miR-1275, hsa-miR-6842-5p, hsa-miR-4435, hsa-miR-887-3p, hsa-miR-98-5p, hsa-miR-4423-5p, hsa-miR-1296-5p, hsa-miR-20a-5p, hsa-miR-3622a-3p, hsa-miR-3614-5p, hsa-miR-548k, hsa-miR-4504, hsa-miR-4323, hsa-miR-6736-3p, hsa-miR-203a-3p, hsa-miR-4772-5p,
hsa-miR-21-5p, hsa-miR-596, hsa-miR-4705, hsa-miR-6727-3p, hsa-miR-6516-5p, hsa-miR-4477b, hsa-miR-6792-5p, hsa-miR-495-5p, hsa-miR-548am-3p, hsa-miR-4767, hsa-miR-125a-5p, hsa-miR-3191-5p, hsa-miR-149-5p, hsa-miR-181b-5p, hsa-miR-4728-5p, hsa-miR-4640-5p, hsa-miR-101-3p, hsa-miR-378j, hsa-miR-3934-5p, hsa-miR-1263, hsa-miR-6827-5p, hsa-miR-107, hsa-miR-548bb-3p, hsa-miR-548as-5p, hsa-miR-3942-5p,
hsa-miR-4732-5p, hsa-miR-6809-3p, hsa-miR-335-5p, hsa-miR-3620-5p, hsa-miR-4316, hsa-miR-4320, hsa-miR-548h-3p, hsa-miR-548i, hsa-miR-4724-3p, hsa-miR-302f, hsa-miR-7160-5p, hsa-miR-4722-5p, hsa-miR-1303, hsa-miR-3150b-3p, hsa-miR-301a-5p, hsa-miR-4485-5p, hsa-miR-15a-5p, hsa-miR-554, hsa-miR-6856-3p, hsa-miR-4738-3p, hsa-miR-8081, hsa-miR-4653-3p, hsa-miR-1-3p, hsa-miR-4802-3p, hsa-miR-361-5p,
hsa-miR-488-5p, hsa-miR-5683, hsa-miR-4455, hsa-miR-30a-5p, hsa-miR-4262, hsa-miR-7-2-3p, hsa-miR-6885-5p, hsa-miR-3612, hsa-miR-4670-5p, hsa-miR-4498, hsa-miR-4709-5p, hsa-miR-484, hsa-miR-548l, hsa-miR-29c-3p, hsa-miR-548z, hsa-miR-5589-3p, hsa-miR-3198, hsa-miR-676-3p, hsa-miR-3065-5p, hsa-miR-1251-3p, hsa-miR-5092, hsa-miR-103b, hsa-miR-548ac, hsa-miR-6888-3p, hsa-miR-1825,
hsa-miR-3652, hsa-miR-887-5p, hsa-miR-3908, hsa-miR-4256, hsa-miR-421, hsa-miR-3658, hsa-miR-6513-5p
